Intestinal T-Cell Lymphoma
Homo sapiens, Harmonizome dataset DisGeNET Gene-Disease Associations

Link: https://www.disgenet.org/browser/0/1/0/C4721452
Set type: disease
Association: gene-disease associations curated from genetic association studies
Measurement: genetic association by data aggregation from genome-wide association and other genetic association studies

Genes (33):
ABL1, ACKR3, ADRA1A, ADRA2B, ALK, BRS3, CD19, CDKN2A, CLEC10A, CXCR6, EDNRA, GPR42, GUCY2D, GZMB, HLA-DQB1, HLA-DRB1, ISCU, ITGAE, LPAR2, MYC, MYO9B, NCAM1, NOS1, NOS2, NOTCH1,
RTEL1, SETD2, SOAT1, SSTR4, TET2, TIA1, TP53, ZAP70
